Organism: Candida dubliniensis CD36
Source: Gene Ontology annotations
Aspect: molecular function
Evidence codes: IEA electronic annotation

Genes annotated directly (1):
- CD36_16390 (uncharacterized protein): enables, IEA

GO term: alpha-ketoglutarate-dependent xanthine dioxygenase activity
Catalysis of the reaction: xanthine + 2-oxoglutarate + O2 = urate + succinate + CO2.
Identifier: GO:0097641
Synonyms: 2-oxoglutarate-dependent xanthine dioxygenase activity
Parent terms: is a 2-oxoglutarate-dependent dioxygenase activity
